# ZRANB2 (zinc finger RANBP2-type containing 2)

Organism: Homo sapiens
Source: LncTarD

Positively regulated targets (1):
- SNHG20 (small nucleolar RNA host gene 20): Malignant glioma, RNA stability, cell proliferation(+);cell migration(+);cell invasion(+);Vasculogenic mimicry(+); PMID 30744670
